Ethanol Degradation
Rattus norvegicus, PathWhiz, Enrichment Map gene sets

Identifier: PW000021
Note: members projected from human orthologs

Genes (6):
- Acss1 (acyl-CoA synthetase short-chain family member 1)
- Aldh1b1 (aldehyde dehydrogenase 1 family, member B1)
- Cyp2e1 (cytochrome P450, family 2, subfamily e, polypeptide 1)
- Aldh2 (aldehyde dehydrogenase 2 family member)
- Cat (catalase)
- Acss2 (acyl-CoA synthetase short-chain family member 2)
